GO term: omega peptidase activity
Species: Danio rerio
Database: Gene Ontology annotations
Description: Catalysis of the cleavage of non-standard peptide bonds releasing substituted amino acids such as pyroglutamate or cleave isopeptide bonds, such as many deubiquitinating enzymes.
Identifier: GO:0008242
Parent terms: is a peptidase activity
Child terms with annotated genes: leukotriene-C(4) hydrolase activity (1); beta-aspartyl-peptidase activity (3); pyroglutamyl-peptidase activity (3); glutathione gamma-glutamate hydrolase (9)
Aspect: molecular function
Evidence codes: IEA electronic annotation

Genes annotated directly (2):
- apeh1 (acylaminoacyl-peptide hydrolase 1): enables, IEA
- apeh2 (acylaminoacyl-peptide hydrolase 2): enables, IEA

Further genes annotated to more specific terms (15):
- si:dkey-222h21.12 (si:dkey-222h21.12)
- ggt1l2.1 (gamma-glutamyltransferase 1 like 2.1)
- si:ch73-236c18.3 (si:ch73-236c18.3)
- pgpep1l (pyroglutamyl-peptidase I like)
- ggt5b (gamma-glutamyltransferase 5b)
- si:dkey-103j14.5 (si:dkey-103j14.5)
- ggt5a (gamma-glutamyltransferase 5a)
- ggt7 (gamma-glutamyltransferase 7)
- ggt1b (gamma-glutamyltransferase 1b)
- ggt1a (gamma-glutamyltransferase 1a)
- ggt1l2.2 (gamma-glutamyltransferase 1 like 2.2)
- asrgl1 (asparaginase and isoaspartyl peptidase 1)
- trhde.1 (thyrotropin releasing hormone degrading enzyme, tandem duplicate 1)
- si:ch211-256m1.8 (si:ch211-256m1.8)
- trhde.2 (thyrotropin releasing hormone degrading enzyme, tandem duplicate 2)
